GO term: tRNA-specific ribonuclease activity
Species: Homo sapiens
Database: Gene Ontology annotations
Description: Catalysis of the hydrolysis of phosphodiester bonds in tRNA molecules.
Identifier: GO:0004549
Synonyms: tRNA-specific RNase activity
Parent terms: is a RNA nuclease activity; is a catalytic activity, acting on a tRNA
Child terms with annotated genes: tRNA-intron lyase activity (2); ribonuclease P activity (16); 3'-tRNA processing endoribonuclease activity (2)
Aspect: molecular function
Evidence codes: EXP inferred from experiment; IDA direct assay

Genes annotated directly (3):
- ELAC1 (elaC ribonuclease Z 1): enables, IDA PMID:32075755
- ELAC2 (elaC ribonuclease Z 2): enables, EXP PMID:12711671; EXP PMID:15317868; EXP PMID:16361254; EXP PMID:18809514; 2 more
- ANG (angiogenin): enables, IDA (part of negative regulation of translation in response to stress) PMID:19332886; IDA (part of negative regulation of translation in response to stress; part of cytoplasmic stress granule assembly) PMID:20129916; IDA (part of negative regulation of translation in response to stress) PMID:21855800; IDA (part of negative regulation of translation in response to stress; part of negative regulation of hematopoietic stem cell proliferation) PMID:27518564; 11 more

Further genes annotated to more specific terms (18):
- Homo sapiens (human) HSALNT0375532
- Homo sapiens (human) HSALNT0375533
- Homo sapiens (human) ncRNA
- Homo sapiens (human) ribonuclease P RNA component H1
- POP1 (POP1 ribonuclease P/MRP subunit)
- POP4 (POP4 ribonuclease P/MRP subunit)
- POP5 (POP5 ribonuclease P/MRP subunit)
- POP7 (POP7 ribonuclease P/MRP subunit)
- PRORP (protein only RNase P catalytic subunit)
- RPP14 (ribonuclease P/MRP subunit p14)
- RPP21 (ribonuclease P subunit p21)
- RPP25 (ribonuclease P/MRP subunit p25)
- RPP30 (ribonuclease P/MRP subunit p30)
- RPP38 (ribonuclease P/MRP subunit p38)
- RPP40 (ribonuclease P/MRP subunit p40)
- RPPH1 (ribonuclease P RNA component H1)
- TSEN2 (tRNA splicing endonuclease subunit 2)
- TSEN34 (tRNA splicing endonuclease subunit 34)
